Gene list: Nocardiosis
Species: Homo sapiens
Database: Enrichr library Rare Diseases GeneRIF ARCHS4 Predictions
Set type: genes associated with a disease
Resource: https://www.ncbi.nlm.nih.gov/gene/about-generif

Genes (200):
ACOD1, ACP5, ACSL1, ADA2, ADAM8, ADGRE2, ADORA2A, AMPD3, AOAH, AP5B1, APOBR, AQP9, ARAP1, ARRB2, BCL3, C1QA, C1QC, C3AR1, C5AR1, CAPG, CASP5, CCL3, CCL3L3, CCR1, CCR5,
CCRL2, CD14, CD163, CD274, CD4, CD40, CD53, CD68, CD84, CEBPB, CHST11, CLEC4E, CLEC5A, CMKLR1, COXFA4L3, CREG1, CSF1R, CSF2RB, CTSB, CTSL, CTSS, CTSZ, CXCL16, CXCL3, CYBB,
CYP27B1, CYTH4, DDX60L, DHX58, EHD1, EMILIN2, FCER1G, FCGR2B, FCGRT, FERMT3, FGR, FLVCR2, FPR2, FPR3, FTH1, FTL, GBP2, GM2A, GMIP, GPR132, GPR84, GRAMD1A, GRN, HCAR2, HCK,
HCLS1, HELZ2, HK3, ICAM1, IER3, IFI30, IFNGR2, IGSF6, IL10RA, IL15RA, IL17RA, IL1B, IL1RN, IL27, IL6R, IRAK2, IRF1, IRF5, ITGAM, ITGAX, KCNQ1, KMO, LACTB, LAPTM5, LCP2,
LGALS9, LGMN, LILRA3, LILRA6, LILRB1, LILRB2, LILRB3, LILRB4, LILRB5, LITAF, LRRC25, LY96, LYN, MAN2B1, METRNL, MGAT1, MMP19, MOB3C, MSC, MX2, NAMPT, NCF1, NCF2, NCF4, NFKB1,
NFKB2, NFKBIE, NINJ1, NIPAL4, NOD2, NPL, NR1H3, OASL, OSCAR, PFKFB3, PIK3AP1, PIK3R5, PILRA, PLA2G7, PLAUR, PLEK, PLEKHO1, PLEKHO2, PPP1R18, PRKCD, PSAP, PSTPIP2, PTAFR, PTGS2, PTPRJ,
RAB7B, RELB, RHOG, RNF19B, SBNO2, SECTM1, SIGLEC1, SIGLEC9, SIRPA, SLAMF7, SLAMF8, SLC11A1, SLC15A3, SLC2A6, SLC43A2, SLC49A3, SLC7A7, SOCS3, SOD2, SPHK1, SPI1, SQOR, SRC, STAB1, STX11,
TAP1, TBXAS1, TCIRG1, THEMIS2, TICAM1, TLR2, TLR4, TLR8, TNF, TNFAIP2, TNFAIP8, TNFRSF1B, TNIP1, TNIP3, TOM1, TRAF1, TREML4, TRIM25, TYMP, TYROBP, UNC93B1, VASP, VAV1, VSIG4, ZC3H12A
